RO4367438-000
Homo sapiens, Probes & Drugs

Targets (12):
- ATM (ATM serine/threonine kinase): inhibitor; biochemical pActivity 6.62
- BMPR1B (bone morphogenetic protein receptor type 1B): inhibitor; biochemical pActivity 6.06
- DDR1 (discoidin domain receptor tyrosine kinase 1): inhibitor; biochemical pActivity 5.82
- IRAK3 (interleukin 1 receptor associated kinase 3): inhibitor; biochemical pActivity 5.91
- MAPK10 (mitogen-activated protein kinase 10): inhibitor; biochemical pActivity 7.35
- MAPK11 (mitogen-activated protein kinase 11): inhibitor; biochemical pActivity 7.05
- MAPK14 (mitogen-activated protein kinase 14): inhibitor; biochemical pActivity 8.6
- MAPK8 (mitogen-activated protein kinase 8): inhibitor; biochemical pActivity 6.82
- MAPK9 (mitogen-activated protein kinase 9): inhibitor; biochemical pActivity 7.33
- MAPKAPK2 (MAPK activated protein kinase 2): inhibitor; biochemical pActivity 8.06
- PIK3CD (phosphatidylinositol-4,5-bisphosphate 3-kinase catalytic subunit delta): inhibitor; biochemical pActivity 7.87
- PRKAG1 (protein kinase AMP-activated non-catalytic subunit gamma 1): inhibitor; biochemical pActivity 6.89
